Dppa3 (developmental pluripotency-associated 3)
Mus musculus, TransmiR v3, ChIP-seq

Level 1: binding at a predicted promoter (4):
- mmu-mir-101c
- mmu-mir-30c-1
- mmu-mir-30e
- mmu-mir-6899

Level 2: binding at a promoter supported by high-throughput data (9):
mmu-let-7d, mmu-mir-6975, mmu-mir-8094, mmu-let-7f-1, mmu-mir-1893, mmu-mir-6909, mmu-mir-140, mmu-let-7a-1, mmu-mir-709
